Set: Chloride channel, core
Species: Homo sapiens
Database: Harmonizome dataset InterPro Predicted Protein Domain Annotations
Link: https://www.ebi.ac.uk/interpro/entry/IPR014743
Set type: protein domain
Association: protein-protein domain associations by sequence similarity to domain signatures
Measurement: association by computational motif search

Genes (9):
- CLCN3 (Cl-/H+ antiporter 3)
- CLCN1 (chloride voltage-gated channel 1)
- CLCNKA (chloride voltage-gated channel Ka)
- CLCN5 (Cl-/H+ antiporter 5)
- CLCNKB (chloride voltage-gated channel Kb)
- CLCN6 (Cl-/H+ antiporter 6)
- CLCN7 (Cl-/H+ antiporter 7)
- CLCN4 (Cl-/H+ antiporter 4)
- CLCN2 (chloride voltage-gated channel 2)
